congenital disorder of glycosylation type IIr
Xenopus laevis, Alliance of Genome Resources disease annotations

A congenital disorder of glycosylation type II that is characterized by infantile onset of liver failure, recurrent infections due to hypogammaglobulinemia, and cutis laxa and that has material basis in hemizygous mutation in the ATP6AP2 gene on chromosome Xp11.

Identifier: DOID:0051048
Synonyms: CDG2R; CDG IIr; CDGIIR
Parent terms: is a congenital disorder of glycosylation type II; is a X-linked recessive disease
Evidence codes: IEA electronic annotation

Associated genes (2):
- atp6ap2.L (ATPase, H+ transporting, lysosomal accessory protein 2 L homeolog): implicated via orthology, IEA based on ATP6AP2 (Hsa)
- atp6ap2.S (ATPase, H+ transporting, lysosomal accessory protein 2 S homeolog): implicated via orthology, IEA based on ATP6AP2 (Hsa)
